Organism: Homo sapiens
Source: Harmonizome dataset GO Molecular Function Annotations
Set type: molecular function
Association: gene-molecular function associations from curated gene annotations
Measurement: association by literature curation

Genes (10):
AMPD1, AXL, MYBPC3, MYL2, MYL3, MYL4, PDLIM2, SPTBN5, STX1A, USH1C

Gene set: myosin heavy chain binding
Interacting selectively and non-covalently with a heavy chain of a myosin complex. (Gene Ontology, GO_0032036)
Link: http://amigo.geneontology.org/amigo/term/GO:0032036
